neuron cell-cell adhesion
Danio rerio, FishEnrichr library Phenotype GeneRIF Predicted zscore

Set type: genes predicted for the term from their co-expression with genes already linked to it

Genes (76):
pax6b vsx2 bhlhe22 crb1 unc45b ewsr1a fbn3 pax6a flncb greb1 nr2f1a macf1a ndrg4 hoxd4a lama5 gsk3ba mdka kdm6ba dla isl2a fat1a zbtb16a sox9a plod1a gli2a
efemp2a myh10 igf2bp1 cxcl12b col4a5 dag1 tfap2a yap1 frem3 mmp15b smad1 nr2f2 fezf2 lama1 six3b kirrel1a fras1 epha4a cdon slit3 nr2e1 lfng ptch2 mef2ca otx2b
meis1b gli1 boc gbx2 pou3f2b col4a6 pitx3 zeb1b dld gli2b jam3b qkia meox1 top2b fgfr2 hoxb1a fn1a hmcn2 tbx2b lamb1a frem1b meis3 notch3 sptan1 cemip2
col18a1a
